# NONHSAG028388

Organism: Homo sapiens
Source: miEAA, NPInter mature

microRNAs (2):
hsa-miR-532-3p, hsa-miR-874-3p
